Organism: Saccharomyces cerevisiae S288C
Source: Gene Ontology annotations
Aspect: biological process
Evidence codes: IBA biological aspect of ancestor

Genes annotated directly (2):
- PFK1 (6-phosphofructokinase subunit alpha): involved in, IBA
- PFK2 (6-phosphofructokinase subunit beta): involved in, IBA

GO term: fructose 1,6-bisphosphate metabolic process
The chemical reactions and pathways involving fructose 1,6-bisphosphate, also known as FBP. The D enantiomer is a metabolic intermediate in glycolysis and gluconeogenesis.
Identifier: GO:0030388
Synonyms: fructose 1,6-bisphosphate metabolism
Parent terms: is a organophosphate metabolic process; is a carbohydrate derivative metabolic process
